Organism: Rattus norvegicus
Source: Rat Genome Database disease ontology annotations
Evidence codes: IMP mutant phenotype; ISO sequence orthology; ISS sequence or structural similarity

Genes annotated directly (3):
- Fah (fumarylacetoacetate hydrolase): IMP PMID:27510266; IMP PMID:29507093; ISO from OMIM; 3 more | treatment, ISO PMID:30368954
- Fah<em10Dlli-/->: IMP PMID:29507093
- Fah<em15Dlli-/->: IMP PMID:27510266

Disease: tyrosinemia type I
A tyrosinemia that has material basis in deficiency of the enzyme fumarylacetoacetate hydrolase resulting in an increase in fumarylacetoacetate which inhibits previous steps in tyrosine degradation leading to an accumulation of tyrosine in the body.
Identifier: DOID:0050726
Synonyms: FAH-RELATED DISORDER; hepatorenal tyrosinemia; hepatorenal tyrosinemias; hereditary tyrosinemia, type I; type I hypertyrosinemia; tyrosinemia type 1
Parent terms: is a tyrosinemia
